Organism: Homo sapiens
Source: ChEA3 tissue library, osteoblast
Content: genes co-expressed with the factor in samples of this tissue

Co-expressed genes (300):
MT1HL1, RP11-317F20.2, RP11-677O4.4, MTND5P7, PAGE3, RP11-817O13.1, TRAV26-2, RP11-90K18.1, CSNK1A1P3, SETP1, RAD23BP2, HMGN2P30, CYCSP25, UQCRFS1P2, MRPS33P2, NHP2P2, RP11-956J14.2, RP11-666F17.2, RP11-465I4.3, RP11-1198D22.1, HMGB3P15, DSTNP5, DUX4L46, RP11-654E17.2, SNRPCP13,
FAM220BP, RP11-248J23.7, RP5-988G15.1, RP11-263F14.3, RP11-119H12.5, AC006445.7, AC008850.3, SLC25A5P8, UBE2V2P4, TAFA1, NBPF17P, EIF4E2P2, CTB-162E12.1, VWF, RP4-566D2.1, FAM25BP, TMCC1P1, AKR1B1P6, RAB6C, ALX4, RP11-465K4.4, RP11-115D7.3, RP11-554D14.2, POM121L6P, RP11-182I10.1,
RP11-510M2.4, GPR45, PSMC1P11, ZNF729, IFITM8P, RP11-323A7.1, MTND5P18, TUBB4BP7, RP11-129H15.1, HIGD1AP17, PIP5K1P1, RP11-690C23.4, LLNLF-173C4.2, DUTP3, CCT8L2, RP11-113A11.3, AC090958.1, MTATP6P15, GDF3, RP11-500M8.6, RP3-412A9.15, DPPA3, ERG, RP11-729L2.2, NPM1P48,
CTD-2036J7.1, IGKV1OR1-1, RP11-351I24.3, RPL39P38, GDI2P1, HSPD1P6, CLIC4P2, MEX3B, RP11-434C1.6, PRAMEF20, H2AZP6, RP11-188I24.1, RPS12P21, CTD-2547E10.5, AC016629.7, ACCSL, NXT1P1, NECAB2, CYP3A52P, SUCLA2P3, RP11-265D19.6, BNIP3P38, TBC1D3P3, ZIM2, HDGFL1,
HNRNPCP3, TLK2P1, MVD, SLC25A2, PPP1R2P6, POM121L2, IQGAP2, SELENOWP1, RP11-340C20.3, GAPDHP62, CTD-2197M16.1, PFN1P12, ATP5MFP1, HMGB1P35, IGKV1D-35, RP11-548K12.5, RP11-712C7.2, AC017080.1, CTD-2269E23.4, CTD-3066C23.1, OR9M1P, TMEM207, ZNF736P11Y, NRL, TAS2R60,
OR5M11, AC013268.3, ENO1P4, MTHFD2P7, RP11-439I14.3, RP11-492C2.1, PRYP6, RPL35P9, RP11-31H5.1, MT1CP, CTD-2526A2.6, AC098592.7, RP11-1085N6.1, RPL23AP76, RP11-849F2.10, NIPA2P1, SULT1C3, CPNE6, AC005741.2, OR1N1, RP11-60E8.2, KRT75, CTD-2207O23.10, BDH2P1, AC012354.8,
RP11-490H24.5, NACAP5, RP3-391O22.3, RP11-241M13.2, C1QTNF5, RP11-602M11.4, TUBB2A, RP11-742D12.1, UGT1A12P, LL0XNC01-73E8.1, ZNF511-PRAP1, ASB10, NUS1P2, FNTAP2, MVK, FDPSP1, RP11-731C17.1, TDGP1, FAM236A, ABC12-47964100C23.1, AC004938.5, ZDHHC11B, RP11-730A19.7, RP3-369A17.6, MTND5P13,
HMGA1P7, NF1P1, BTF3P5, C17orf100, RP11-74E24.2, TCF3P1, CTBP2P6, PREB, RP11-434C1.4, RP1-128O3.5, AC002056.3, RP11-383J24.2, CYP4F29P, LIPG, DHCR7, ASS1P12, TNFSF9, CTD-2583A14.9, DPRXP1, EIF4A1P9, RP11-214O14.1, RP11-266L9.1, SETP22, SIGLEC7, SNRPCP5,
CRIP2, CH507-210P18.3, RPL3P10, RP11-676B18.2, RP11-290O12.1, CYCSP52, PDCL3P6, ST13P19, SPDYE19P, NAP1L4P3, ADAMTS4, RP5-878I13.2, RP11-505K9.3, KRT8P1, RP11-27I1.6, RP11-298C3.2, AC104978.1, RP11-179A10.2, RP4-612B18.3, KRT19P2, CENPVL3, RP11-395L14.17, MTRF1LP1, NOXO1, MSC,
AC092933.3, LY6G6C, AC104297.1, HMGCS1, PIGHP1, RPS2P39, MTND4P14, EDAR, SQLE, KCNG1, EPHA6, RP4-663N10.3, GUCA1A, RTN3P1, R3HDM4, RP11-131M6.1, RP11-57C19.6, RP11-478C6.2, RP11-539G18.1, TRAJ1, RP11-176H8.3, GAPDHP14, TUBB8P1, RP11-524C21.1, FAM47C,
SLC25A1P5, HNRNPA1P43, PSAT1P4, FAM170B, CTB-47B8.5, ZNF408, OR2D3, OTOP1, POU4F3, FSCN1, OLIG1, RP11-989E6.13, HMGCR, RP11-259G18.3, CTC-454I21.3, SLC38A12, PRMT2IP, SLC25A15P5, MTCO1P14, RP11-28B23.1, MTND5P17, ZFPL1, COL11A2P1, TPI1P3, RP11-420K14.9,
POLR3H, RP11-490D19.8, RP11-495P10.4, RP11-1053O12.1, EIF4BP8, ABHD17AP6, TRBV9, C7orf57, RP11-239C9.1, PTPN2P2, RPL39P18, GNRHR2P1, FSCN1P1, KATNBL1P6, RPL23AP14, GKN2, FABP3, CSMD2, CYCSP35, PMM2, TSSK1A, RBPMS2P1, RPL7AP69, RP11-454H13.1, CTC-512J12.6

Transcription factor: SPZ1 (spermatogenic leucine zipper 1)
